Organism: Macaca mulatta
Source: Gene Ontology annotations
Aspect: biological process
Evidence codes: IEA electronic annotation

Genes annotated directly (1):
- FUT7 (fucosyltransferase 7): involved in, IEA

Further genes annotated to more specific terms (3):
NOTCH1 APOA1 NOTCH4

GO term: regulation of cell adhesion molecule production
Any process that modulates the rate, frequency or extent of cell adhesion molecule production. Cell adhesion molecule production is the appearance of a cell adhesion molecule as a result of its biosynthesis or a decrease in its catabolism.
Identifier: GO:0060353
Parent terms: is a regulation of cellular process
Regulates: regulates cell adhesion molecule production
Child terms with annotated genes: negative regulation of cell adhesion molecule production (3)
